# molybdenum cofactor sulfurtransferase activity

Organism: Caenorhabditis elegans
Source: Gene Ontology annotations
Aspect: molecular function
Evidence codes: IBA biological aspect of ancestor; IEA electronic annotation; ISS sequence or structural similarity

Catalysis of the reaction: AH2 + L-cysteine + Mo-molybdopterin = A + H2O + L-alanine + thio-Mo-molybdopterin.

Genes annotated directly (1):
- mocs-1 (Molybdenum cofactor sulfurase): enables, IEA; ISS; IBA

Identifier: GO:0008265
Synonyms: Mo-molybdopterin cofactor sulfurase activity; Mo-molybdopterin cofactor sulphurase activity; molybdopterin cofactor sulfurase activity; molybdopterin synthase sulfurylase activity
Parent terms: is a sulfurtransferase activity
